ventral midline development (GO:0007418)
Danio rerio, FishEnrichr library GO Biological Process GeneRIF Predicted zscore

Set type: genes predicted for the term from their co-expression with genes already linked to it

Genes (97):
- crabp2a (cellular retinoic acid binding protein 2, a)
- fzd8a (frizzled class receptor 8a)
- sec31a (SEC31 homolog A, COPII coat complex component)
- nolc1 (nucleolar and coiled-body phosphoprotein 1)
- pcna (proliferating cell nuclear antigen)
- shhb (sonic hedgehog signaling molecule b)
- cyp2aa9 (cytochrome P450, family 2, subfamily AA, polypeptide 9)
- heatr1 (HEAT repeat containing 1)
- ctnna1 (catenin alpha 1)
- yap1 (Yes1 associated transcriptional regulator)
- ephb4b (eph receptor B4b)
- greb1 (growth regulating estrogen receptor binding 1)
- alcamb (activated leukocyte cell adhesion molecule b)
- cers2b (ceramide synthase 2b)
- ewsr1a (EWS RNA binding protein 1a)
- slc16a1b (solute carrier family 16 member 1b)
- meis3 (myeloid ecotropic viral integration site 3)
- chd7 (chromodomain helicase DNA binding protein 7)
- lft1 (lefty1)
- fzd7a (frizzled class receptor 7a)
- igf2bp1 (insulin like growth factor 2 mRNA binding protein 1)
- cad (carbamoyl-phosphate synthetase 2, aspartate transcarbamylase, and dihydroorotase)
- plxnb2a.1 (plexin b2a, tandem duplicate 1)
- carm1 (coactivator associated arginine methyltransferase 1)
- ror2 (receptor tyrosine kinase-like orphan receptor 2)
- fgfr1a (fibroblast growth factor receptor 1a)
- sae1 (SUMO1 activating enzyme subunit 1)
- sdc2 (syndecan 2)
- csad (cysteine sulfinic acid decarboxylase)
- wee1 (WEE1 G2 checkpoint kinase)
- rad21a (RAD21 cohesin complex component a)
- krt8 (keratin 8)
- dlc (deltaC)
- dvl2 (dishevelled segment polarity protein 2)
- her1 (hairy-related 1)
- tfap2c (transcription factor AP-2 gamma (activating enhancer binding protein 2 gamma))
- actl6a (actin like 6A)
- prpf8 (pre-mRNA processing factor 8)
- ephb4a (eph receptor B4a)
- gpc4 (glypican 4)
- sulf1 (sulfatase 1)
- cdh2 (cadherin 2, type 1, N-cadherin (neuronal))
- col18a1a (collagen type XVIII alpha 1 chain a)
- lig3 (DNA ligase 3)
- ybx1 (Y box binding protein 1)
- ism1 (isthmin 1)
- akap12b (A-kinase anchoring protein 12b)
- hoxb1a (homeobox B1a)
- mthfd1b (methylenetetrahydrofolate dehydrogenase (NADP+ dependent) 1b)
- fbn3 (fibrillin 3)
- lama1 (laminin subunit alpha 1)
- gli2a (GLI family zinc finger 2a)
- notch3 (notch receptor 3)
- gspt1l (G1 to S phase transition 1, like)
- ctcf (CCCTC-binding factor (zinc finger protein))
- pard6gb (par-6 family cell polarity regulator gamma b)
- rarab (retinoic acid receptor, alpha b)
- tbxta (T-box transcription factor Ta)
- vangl2 (VANGL planar cell polarity protein 2)
- smo (smoothened, frizzled class receptor)
- cdon (cell adhesion associated, oncogene regulated)
- frem1b (Fras1 related extracellular matrix 1b)
- smarca4a (SWI/SNF related BAF chromatin remodeling complex subunit ATPase 4a)
- nucleolin (nucleolin multifunctional protein)
- efnb2b (ephrin B2b)
- wnt5b (wingless-type MMTV integration site family, member 5b)
- lamb1a (laminin subunit beta 1a)
- cemip2 (cell migration inducing hyaluronidase 2)
- etv4 (ETS variant transcription factor 4)
- smarcc1a (SWI/SNF related BAF chromatin remodeling complex subunit C1a)
- epha4a (eph receptor A4a)
- otx2a (orthodenticle homeobox 2a)
- sall4 (spalt-like transcription factor 4)
- wls (Wnt ligand secretion mediator)
- mttp (microsomal triglyceride transfer protein)
- fbl (fibrillarin rRNA 2'-O-methyltransferase)
- panx1a (pannexin 1a)
- arf1 (ARF GTPase 1)
- nog1 (noggin 1)
- hmcn2 (hemicentin 2)
- akt2 (AKT serine/threonine kinase 2)
- foxa3 (forkhead box A3)
- ajuba (ajuba LIM protein)
- fgf3 (fibroblast growth factor 3)
- cxadr (CXADR cell adhesion molecule)
- gata6 (GATA binding protein 6)
- net1 (neuroepithelial cell transforming 1)
- snai1a (snail family zinc finger 1a)
- foxc1a (forkhead box C1a)
- elavl1a (ELAV like RNA binding protein 1a)
- hcfc1a (host cell factor C1a)
- plod1a (procollagen-lysine, 2-oxoglutarate 5-dioxygenase 1a)
- gli2b (GLI family zinc finger 2b)
- dag1 (dystroglycan 1)
- dld (deltaD)
- gli1 (GLI family zinc finger 1)
- amotl2a (angiomotin like 2a)
